Organism: Homo sapiens
Source: Harmonizome dataset Achilles Cell Line Gene Essentiality Profiles
Set type: cell line
Association: gene-cell line associations by sensitivity of cell line to gene knockdown
Measurement: relative cell proliferation

Increased fitness (308):
NOTCH2, IL3RA, TRIM48, KLRA1P, GJA9-MYCBP, ADCK1, IL12RB1, TCEA1, ACTB, RARS1, RNASE8, EFCAB11, SLC16A6, POFUT1, DRD4, RIN2, PRPSAP2, R3HDM2, NCR1, PGLS, IQGAP2, USP17L3, PAQR3, HNRNPA1L2, DPEP2,
AGFG1, MAP6, CAPZB, SNX2, KCNJ5-AS1, ARPC1B, RASGRP2, NRIP3, KCNJ15, RRM2, LRRFIP1, KISS1, LOC441528, SNRPB, H2AC13, FBXW11, RAB1B, P2RY10, EXO1, FOXA3, NDUFA2, USP17L4, ABCC11, PSKH2, OC90,
TSC2, PLEKHG1, UBQLN1, CHI3L2, MFNG, SPINK6, ABCC8, S100A13, ECH1, PRSS12, KRT4, ALG6, LDHB, CHAF1A, TRPC3, ERCC2, GNE, ERP29, NLGN1, ACKR5, SNX29, CWC15, DNA2, CD248, SKI,
VTA1, EGLN2, CIC, IFNGR1, IMMP1L, ASPH, UQCRQ, TAF2, GLYCTK, GRIN3A, SLC6A7, SFXN1, TGFB1I1, LMO4, SLC6A16, NUDT7, HNRNPA3P1, CD8B, RRAGA, PDE4DIP, CBX2, SDHC, RBM19, PPP4R1, ZNF227,
NME5, DNAH5, SACS, SLC28A1, MICAL2, NRL, COX4I1, NPEPPS, CHRNA3, IRF2BPL, PEX5, GAL3ST4, MBOAT7, UCK2, MYL12B, ITGA9, NCOR1, BCAP29, CCNA2, GADD45G, KRT1, MAP3K1, SRBD1, ACSL6, GLRX2,
RASD2, USP17L1, HPCA, SNRPE, PTGR3, PPP1R15B, PCDHB4, MED26, OXCT1, CEACAM3, USP17L5, PRPF18, PSMD2, H1-9P, ZNF107, SORD, BHLHE22, ITGA3, PFDN1, GALNT7, NXF3, NR2F6, ZC3HC1, HCAR1, TSC22D2,
TCF3, SLC28A3, C1RL, NR5A1, PRICKLE4, CCL24, RHOJ, IRF4, KCNJ2, RAB40B, HGS, IRX3, FAM3C, EIF2B4, MYLK3, GGT3P, POLR2F, ZNF497, CBLL2, POFUT2, POLR3B, CD81, ARHGEF12, TGFBR2, PURA,
BIRC5, HLA-DRB3, POMC, HTRA4, POLA1, CAB39, CD99, WNK1, PTPA, SEC23B, CLNK, TRPV2, CCT5, DNAJC16, NEK2, SEPTIN3, DNAJC6, RING1, ULBP1, GATM, KIF5A, ERCC6, SKA2, MYL12A, VSX2,
ADAM9, RALBP1, GGT1, MYCBP2, PCSK6, TP53, SRSF8, OR1N2, NPR2, ACTC1, GJA4, TTK, MIB1, WIF1, GALNT3, SLC34A2, OR51F2, PHKA1, EPS15, SLC15A2, ZNF382, ADGRG6, MAP4K3, MYOC, ADSS2,
TFAP4, DSG1, ZNF737, ADAM22, PLPP1, GJA3, USP37, PTDSS2, CADM3, CUL1, AMY2B, CELA2B, MTM1, UBE2D2, NDUFB9, PGD, PSMC3, GTF2A1, GREB1, ADGRF5, MED9, PRDX1, OR2AK2, PTPN12, RBM47,
TNFSF15, FZD9, DMTF1, TWF2, IGF2R, ZNF792, SLC2A4, OLFML2B, CITED2, HCCS, ARL13B, SLC2A9, NQO1, NELL2, TNIP1, SGCE, KIR2DS5, SHC4, MTMR12, TK1, DPP9, HES4, SRSF2, RND3, SRSF7,
ZFP37, PLA2G4B, H2AZ1, PLCZ1, LAMP1, FFAR2, HCN3, PMM1, PSMC6, DGKG, KIR3DL2, HELLS, BCHE, CBLIF, KIR3DS1, ACAA1, ALS2CL, CCKBR, KIF17, CHRNA4, ARHGEF3, TPCN2, PKN1, CKAP5, PSMA7,
RHO, TOX2, TMEM9, OR2T1, RNF24, MEN1, HCFC2, EXOSC4

Decreased fitness (290):
ATF7IP2, CHRD, CHN1, AIFM3, SERPINB12, BAG2, ADAMTS9, HSP90B1, TEAD1, PNLIP, MOB4, YAP1, PLA2R1, TRIB3, ELOC, TUSC2, ORM2, CAMK1D, GIPR, HMGCS2, CSAD, TSN, BOK, KCNV1, ZNF230,
ZFP36L1, PPP1R1A, PSMD4, NAPG, G2E3, NFE2L2, IGFBP1, CCL8, LPP, RALGAPA1, EHMT2, NAA25, PDCD4, SCAF11, BAZ1A, FCGBP, NUDT13, ZNF845, FXR2, PDE6D, FADS6, NDUFC2-KCTD14, DGKB, ZNF320, IL18R1,
APOC3, OR10J1, DHX36, SRPRB, PDAP1, CCR10, BMP15, FDX1, USP7, TESK2, ANAPC16, BCL2L2, HS3ST3B1, NCBP3, USP30, ZNF714, ZNF611, ST6GALNAC2, TRIM68, HS6ST2, SLC28A2, MBD3, TFG, TSC22D3, RET,
CLASP1, AHCYL2, GTF2A1L, ZNF525, DFFA, ALDOC, AKR7A2P1, GYS2, SIM2, GK5, FHIT, TESMIN, INMT, CDO1, TUBB4B, FUBP3, DELEC1, GARS1, PLXNA1, ENTPD2, NMNAT3, UTRN, ZNF324, ARHGAP39, FLT1,
CD58, LYPLAL1, IRX6, TOM1, AQP12A, BRD1, TMPRSS11D, RBP4, KCNH7, LGSN, DNMT1, MAP3K13, FANCD2, IL10, SGK1, IGF2, SOX14, MSL2, TRIM54, UBAC2, LIN52, ADA2, PTPN6, CDAN1, SHBG,
ZKSCAN1, POLN, FBXO21, FCGR1A, SLC4A5, DLK2, CASP8, CIRSR, FOXB1, GUCY2F, CASR, STON1-GTF2A1L, GPX3, LOC256374, SLC17A5, ACACB, SLC16A1, HS6ST3, SLC17A7, DRD3, INSRR, LILRB1, PCDH11X, ATP6V1B1, ACVRL1,
ULK2, ACVR2B, LIPE, ATPAF2, CLIC2, ANK1, WT1, GABPB1, ZNF281, CXCR3, CD274, SGO1, MED4, SLC15A4, SLC6A8, ADPRH, TRHR, HAUS1, VHL, ZNF440, PRP4K, ZBTB24, GTF3C1, FAM120A, CDH13,
CHST12, ATCAY, ATF6, SERPINB5, CYP2B6, TSHZ1, PCSK4, DCT, UFC1, PIGR, EPAS1, IPMK, TUBD1, SYT11, EIF2B5, HMSD, DCHS1, STON1, ANOS1, PAPPA, STRN3, CRYAA, PTGS2, PPP2R2D, ENSA,
CALN1, RAB20, SLC39A10, TUFT1, DNAJC8, APLP1, HSD17B1, MCTS1, FBXW4P1, TAAR6, DECR1, CALCR, SSX8P, LIPH, ATN1, SRP9, ADAMTS6, MAST4, SOX7, ZNFX1, TUSC3, IFNA5, PC, ATRX, SLC10A2,
NUDT9, LRFN1, SMARCC1, CAPS2, OIP5, ZNF16, STAMBPL1, SHOX2, AASDHPPT, PLCB2, ZNF626, ETV6, TMEM130, RPGRIP1, CIB2, ABCB1, ZNF37A, GBA1, HPCAL1, IFNA21, CUL9, ESCO1, TNFSF14, ADGRD1, PMF1-BGLAP,
CLEC2D, KCNJ8, SLC12A2, SLC5A11, POLDIP3, IL12A, EPB41, USP54, ILF2, CLXN, CACNA2D3, HTR1E, SLC9A5, NCOA2, ECE1, HNRNPAB, ABL2, SRGAP3, NGF, AK8, IL31RA, DDX3X, SALL1, PRB4, PMF1,
H2BC11, ENAM, IQGAP1, QSOX1, ASRGL1, PRSS2, CUL3, FRAS1, SMS, ETV7, AIF1L, LYZL1, CDK4, CYP3A4, IFNAR1

Set: NCIH2052
disease: mesothelioma (pleura primary) (Cell Line Ontology, CLO_0008042)
